# Passive Tremor

Organism: Homo sapiens
Source: Harmonizome dataset DisGeNET Gene-Phenotype Associations
Set type: phenotype
Association: gene-phenotype associations curated from genetic association studies
Measurement: genetic association by data aggregation from genome-wide association and other genetic association studies

Genes (9):
CHRM4, ACHE, ATP7A, SCN8A, ADRB2, CYP2D6, TRH, HTR1A, ADORA2A

Link: https://www.disgenet.org/browser/0/1/0/C0234377
